Organism: Homo sapiens
Source: miEAA, NPInter mature

microRNAs (13):
hsa-miR-29b-1-5p hsa-miR-24-2-5p hsa-miR-4300 hsa-miR-650 hsa-miR-920 hsa-miR-138-2-3p hsa-miR-490-3p hsa-miR-27b-3p hsa-miR-760 hsa-miR-3192-5p hsa-miR-658 hsa-miR-323b-3p hsa-miR-30b-3p

microRNA set: C2orf43
